# KCTD8

Organism: Homo sapiens
Source: miEAA, NPInter mature

microRNAs (31):
- hsa-miR-130b-3p
- hsa-miR-142-3p
- hsa-miR-2052
- hsa-miR-2053
- hsa-miR-2054
- hsa-miR-302c-3p
- hsa-miR-3143
- hsa-miR-3161
- hsa-miR-320a-3p
- hsa-miR-320b
- hsa-miR-320c
- hsa-miR-320d
- hsa-miR-330-3p
- hsa-miR-340-3p
- hsa-miR-369-3p
- hsa-miR-374a-3p
- hsa-miR-374b-3p
- hsa-miR-380-3p
- hsa-miR-433-3p
- hsa-miR-518a-3p
- hsa-miR-518c-3p
- hsa-miR-518d-3p
- hsa-miR-518f-3p
- hsa-miR-607
- hsa-miR-633
- hsa-miR-642a-5p
- hsa-miR-651-5p
- hsa-miR-655-3p
- hsa-miR-9-3p
- hsa-miR-99a-3p
- hsa-miR-99b-3p
